elongated multinucleate multiseptate vegetative cell, irregular septum position
Schizosaccharomyces pombe, PomBase single-locus phenotype annotations

A cell morphology phenotype observed in the vegetative growth phase of the life cycle in which a cell is elongated, has two or more nuclei and more than one septum, and the septa are neither grouped together nor all placed with each septum forming a compartment with a single nucleus. Septa may be present singly or in pairs, and in any location relative to the nuclei.

Identifier: FYPO:0006023
Synonyms: elongated multinucleate multiseptate vegetative cell, irregular septum position during vegetative growth
Parent terms: is a elongated multinucleate vegetative cell; is a elongated multiseptate vegetative cell; is a multinucleate multiseptate vegetative cell

Genes whose perturbation gives this phenotype (6):
- par1 (serine/threonine protein phosphatase PP2A regulatory subunit B-56 Par1): par1delta (deletion, microscopy) PMID:11514436
- grn1 (GTPase Grn1): grn1delta (deletion, cell growth assay) PMID:16251348
- mid1 (anillin-related medial ring protein Mid1): mid1-18 (amino_acid_mutation, Not assayed or wild type, microscopy) PMID:40161431; mid1-C1 (amino_acid_mutation, Not assayed or wild type, microscopy) PMID:40161431; mid1-2075 (amino_acid_mutation, Not assayed or wild type, microscopy) PMID:40161431
- ain1 (alpha-actinin): ain1delta (deletion, microscopy) PMID:11294907
- pab1 (serine/threonine protein phosphatase PP2A regulatory subunit B-55 Pab1): pab1delta (deletion, Other) PMID:25487150
- plo1 (Polo kinase Plo1): plo1-1 (amino_acid_mutation, Not assayed or wild type, microscopy) PMID:40161431; plo1-ts35 (unknown, Not assayed or wild type, microscopy) PMID:40161431; plo1-25 (unknown, Not assayed or wild type, microscopy) PMID:40161431; 2 more
